# positive regulation of ERK1 and ERK2 cascade

Organism: Mus musculus
Source: Gene Ontology annotations
Aspect: biological process
Evidence codes: IBA biological aspect of ancestor; IDA direct assay; IEA electronic annotation; IGI genetic interaction; IMP mutant phenotype; ISO sequence orthology; ISS sequence or structural similarity

Any process that activates or increases the frequency, rate or extent of signal transduction mediated by the ERK1 and ERK2 cascade.

Genes annotated directly (99):
- Dennd2b (DENN domain containing 2B): acts upstream of or within, ISO
- Hmgb1 (high mobility group box 1): involved in, IDA PMID:16365390; IEA; ISO
- Abca7 (ATP-binding cassette, sub-family A member 7): involved in, IMP PMID:16908670
- Fgf20 (fibroblast growth factor 20): acts upstream of or within, ISO
- Adrb3 (adrenergic receptor, beta 3): involved in, IDA PMID:10207024; IDA PMID:17032647; ISO
- Fgfr2 (fibroblast growth factor receptor 2): acts upstream of or within, IGI with Fgf10 (positively regulates ERK1 and ERK2 cascade) PMID:17202188
- Dstyk (dual serine/threonine and tyrosine protein kinase): involved in, ISS; IBA; IEA; ISO
- Tlr2 (toll-like receptor 2): acts upstream of or within, IMP (occurs in macrophage; positively regulates ERK1 and ERK2 cascade) PMID:22033934
- Tpbg (trophoblast glycoprotein): acts upstream of or within, IGI with Cxcr4 (occurs in fibroblast) PMID:20376365; IGI with Cxcl12 (occurs in fibroblast) PMID:22956548
- Fgfr4 (fibroblast growth factor receptor 4): involved in, ISS; IBA; ISO
- Cd74 (CD74 antigen (invariant polypeptide of major histocompatibility complex, class II antigen-associated)): involved in, IMP PMID:12782713; IBA; IEA; ISO
- Arrb1 (arrestin, beta 1): involved in, IMP PMID:19915011; IBA; ISO; IEA
- Jun (Jun proto-oncogene, AP-1 transcription factor subunit): acts upstream of or within, IMP PMID:25224220
- Chrna7 (cholinergic receptor, nicotinic, alpha polypeptide 7): involved in, IMP (occurs in hippocampal formation; part of response to nicotine; has input Mapk1) PMID:11404397; IDA (occurs in cingulate cortex; occurs in neuron projection; occurs in dentate gyrus of hippocampal formation; occurs in neuron projection) PMID:17898229; IGI with UniProtKB:P05067 (happens during prime adult stage; occurs in hippocampal formation) PMID:20164328; ISO; 1 more
- Cxcl12 (C-X-C motif chemokine ligand 12): acts upstream of or within, IGI with Tpbg (occurs in fibroblast) PMID:22956548
- Ptpn11 (protein tyrosine phosphatase, non-receptor type 11): acts upstream of or within, IGI with Abl2 PMID:18827006; IGI with Fgf8 PMID:24431450 | involved in, ISS; IBA; IEA; ISO
- Ripk2 (receptor (TNFRSF)-interacting serine-threonine kinase 2): acts upstream of or within, IMP (positively regulates ERK1 and ERK2 cascade) PMID:11894098; IDA (positively regulates ERK1 and ERK2 cascade) PMID:18261938
- Fgf18 (fibroblast growth factor 18): acts upstream of or within, IDA (positively regulates ERK1 and ERK2 cascade) PMID:11741978
- Pde8a (phosphodiesterase 8A): involved in, IMP PMID:23509299; IBA; IEA; ISO
- Fgf10 (fibroblast growth factor 10): acts upstream of or within, IMP (positively regulates ERK1 and ERK2 cascade) PMID:15130516; IGI with Fgfr2 (positively regulates ERK1 and ERK2 cascade) PMID:17202188; IGI with Spry2 (positively regulates ERK1 and ERK2 cascade) PMID:21764747; IGI with Spry1 (positively regulates ERK1 and ERK2 cascade) PMID:21764747
- Ngf (nerve growth factor): involved in, IDA PMID:19036963; ISO
- Tff2 (trefoil factor 2 (spasmolytic protein 1)): acts upstream of or within, IGI with UniProtKB:P61072 PMID:19064997
- Cxcl17 (C-X-C motif chemokine ligand 17): involved in, ISS; IEA
- Ptpn22 (protein tyrosine phosphatase, non-receptor type 22 (lymphoid)): involved in, IMP (occurs in myeloid dendritic cell; part of cellular response to muramyl dipeptide) PMID:23991106; ISO
- Apela (apelin receptor early endogenous ligand): involved in, ISS; ISO; IEA
- Ackr3 (atypical chemokine receptor 3): acts upstream of or within, IGI with Tpbg, Egfr (occurs in fibroblast) PMID:22956548; IGI with Tpbg, Src (occurs in fibroblast) PMID:22956548 | involved in, ISS; IEA; ISO
- Ffar4 (free fatty acid receptor 4): involved in, IMP PMID:15774482
- Tek (TEK receptor tyrosine kinase): acts upstream of or within positive effect, ISS | involved in, ISO
- Pdgfa (platelet derived growth factor, alpha): involved in, ISS; IBA; IEA; ISO
- Pten (phosphatase and tensin homolog): acts upstream of or within, IMP PMID:25512490
- Nod1 (nucleotide-binding oligomerization domain containing 1): acts upstream of or within, IDA (positively regulates ERK1 and ERK2 cascade) PMID:18261938
- Braf (B-Raf proto-oncogene, serine/threonine kinase): acts upstream of or within, IMP (positively regulates ERK1 and ERK2 cascade) PMID:15199148; IMP (positively regulates ERK1 and ERK2 cascade) PMID:15784729; IMP (positively regulates ERK1 and ERK2 cascade) PMID:16342120; IMP PMID:18228248; 3 more | involved in, ISO; IEA
- Gpnmb (glycoprotein (transmembrane) nmb): involved in, IDA (has input Mmp3) PMID:18036345; IMP (occurs in brain) PMID:25010402
- Fbxw7 (F-box and WD-40 domain protein 7): acts upstream of, IMP PMID:20208556
- Gcnt2 (glucosaminyl (N-acetyl) transferase 2): involved in, IMP PMID:21750175; ISO
- Ccl3 (C-C motif chemokine ligand 3): involved in, ISS
- Cd36 (CD36 molecule): involved in, IMP PMID:21610069
- Rap1a (Rap1a member of RAS oncogene family): acts upstream of or within, IGI with Rap1b PMID:23616533 | involved in, ISS; ISO; IEA
- Garem1 (GRB2 associated regulator of MAPK1 subtype 1): acts upstream of or within, IMP PMID:36084556 | involved in, ISS; IEA; ISO
- Fgf2 (fibroblast growth factor 2): acts upstream of or within, IDA (positively regulates ERK1 and ERK2 cascade) PMID:16858399 | involved in, IDA PMID:29501879; ISO; IEA
- Mif (macrophage migration inhibitory factor (glycosylation-inhibiting factor)): involved in, IDA PMID:10364264; IDA PMID:17045821; IEA; ISO
- Nampt (nicotinamide phosphoribosyltransferase): acts upstream of, ISO
- Csf1r (colony stimulating factor 1 receptor): involved in, IMP PMID:8007983
- Tnfaip8l3 (tumor necrosis factor, alpha-induced protein 8-like 3): involved in, IDA PMID:25242044
- Ins2 (insulin II): acts upstream of or within, IDA (has input Mapk1; has input Mapk3) PMID:12059784
- Arrb2 (arrestin, beta 2): involved in, IBA; ISO; IEA
- Trpv4 (transient receptor potential cation channel, subfamily V, member 4): involved in, IMP (occurs in adipocyte; happens during cellular response to calcium ion) PMID:23021218
- Cib1 (calcium and integrin binding 1): involved in, IMP PMID:17975111
- Pdgfb (platelet derived growth factor subunit B): involved in, ISS; IBA; ISO
- Pycard (PYD and CARD domain containing): involved in, IMP PMID:21487011; IEA; ISO
- Crkl (Crk like proto-oncogene, adaptor protein): acts upstream of or within, IMP PMID:16399079 | involved in, IBA; IEA; ISO
- Ptprc (protein tyrosine phosphatase receptor type C): involved in, IGI with Src (occurs in T cell; part of membrane raft distribution; part of regulation of T cell receptor signaling pathway) PMID:15661907
- Thpo (thrombopoietin): involved in, IDA PMID:22128142; IBA
- Gcg (glucagon): involved in, IDA PMID:19915011
- Pdgfrb (platelet derived growth factor receptor, beta polypeptide): involved in, IMP PMID:14624252; IDA PMID:17942966; IEA; ISO
- Prkd2 (protein kinase D2): involved in, IDA PMID:17226786
- Vegfa (vascular endothelial growth factor A): involved in, IDA (occurs in neuroendocrine cell; part of VEGF-activated neuropilin signaling pathway) PMID:21828096; ISO
- Fgf8 (fibroblast growth factor 8): acts upstream of or within, IGI with Ptpn11 PMID:24431450
- Npnt (nephronectin): involved in, IDA (happens during osteoblast differentiation) PMID:19944102
- Gper1 (G protein-coupled estrogen receptor 1): involved in, IDA PMID:21673097; IDA PMID:23545157; ISS; IBA; 2 more
- Src (src proto-oncogene, non-receptor tyrosine kinase): involved in, IMP PMID:17045821; ISO; IEA
- Nrp1 (neuropilin 1): involved in, IMP (occurs in endothelial cell of artery; part of vascular endothelial growth factor signaling pathway; occurs in heart; part of vascular endothelial growth factor signaling pathway) PMID:23639442
- Alkal2 (ALK and LTK ligand 2): involved in, IBA; ISO
- Adcyap1 (adenylate cyclase activating polypeptide 1): involved in, ISS; IBA; ISO; IEA
- Fgf23 (fibroblast growth factor 23): involved in, IDA PMID:17086194
- Pde8b (phosphodiesterase 8B): involved in, IBA
- Sema7a (sema domain, immunoglobulin domain (Ig), and GPI membrane anchor, (semaphorin) 7A): involved in, IDA PMID:17377534; ISS; IEA; ISO
- Abl2 (ABL proto-oncogene 2, non-receptor tyrosine kinase): acts upstream of or within, IGI with Ptpn11 PMID:18827006 | involved in, IEA
- Havcr2 (hepatitis A virus cellular receptor 2): involved in, IDA PMID:18006747
- Dnajc27 (DnaJ heat shock protein family (Hsp40) member C27): involved in, IDA PMID:24746703
- Pdgfd (platelet-derived growth factor, D polypeptide): involved in, IBA
- Hcrtr1 (hypocretin (orexin) receptor 1): acts upstream of or within, IDA PMID:22028875
- Fgfbp3 (fibroblast growth factor binding protein 3): involved in, IMP (occurs in orbitofrontal cortex) PMID:20851768
- Dusp15 (dual specificity phosphatase-like 15): involved in, IBA; ISO; IEA
- F2r (coagulation factor II thrombin receptor): involved in, IDA PMID:20215560
- Cd44 (CD44 antigen): involved in, IMP PMID:17045821; IBA; ISO
- Pdgfc (platelet-derived growth factor, C polypeptide): involved in, IBA
- F2rl1 (F2R like trypsin receptor 1): involved in, IDA PMID:20215560; IBA; IEA; ISO
- Ndrg4 (N-myc downstream regulated gene 4): involved in, IBA; ISO; IEA
- Cavin3 (caveolae associated 3): acts upstream of or within, IMP PMID:24069528
- Mt3 (metallothionein 3): involved in, IBA; IEA; ISO
- Rapgef2 (Rap guanine nucleotide exchange factor (GEF) 2): involved in, IMP PMID:16272156; IDA PMID:23800469; ISO; IEA
- Npsr1 (neuropeptide S receptor 1): involved in, ISS; ISO; IEA
- Abl1 (Abl proto-oncogene 1, non-receptor tyrosine kinase): acts upstream of or within, IMP PMID:18827006 | involved in, IEA
- Bmp4 (bone morphogenetic protein 4): acts upstream of or within, IDA PMID:18692041
- Alkal1 (ALK and LTK ligand 1): involved in, IBA; IEA; ISO
- Cxcr4 (C-X-C motif chemokine receptor 4): acts upstream of or within, IMP (occurs in fibroblast) PMID:20376365
- C1qtnf3 (C1q and tumor necrosis factor related protein 3): acts upstream of or within, IDA (positively regulates ERK1 and ERK2 cascade) PMID:20952387
- Mc5r (melanocortin 5 receptor): involved in, IDA PMID:35926007; IEA; ISO
- Prkcz (protein kinase C, zeta): involved in, ISS; ISO; IEA
- Card9 (caspase recruitment domain family, member 9): involved in, IMP PMID:25267792
- Scimp (SLP adaptor and CSK interacting membrane protein): involved in, IMP PMID:21930792; IEA; ISO
- Nod2 (nucleotide-binding oligomerization domain containing 2): acts upstream of or within, IDA (positively regulates ERK1 and ERK2 cascade) PMID:18261938; IMP PMID:22033934 | involved in, IDA PMID:21156799
- Gas6 (growth arrest specific 6): acts upstream of or within, ISO
- Nox4 (NADPH oxidase 4): involved in, IMP PMID:17942966
- Slc30a10 (solute carrier family 30, member 10): acts upstream of, ISO
- Rap1b (RAS related protein 1b): acts upstream of or within, IGI with Rap1a PMID:23616533
- Tlr4 (toll-like receptor 4): acts upstream of or within, IDA (positively regulates ERK1 and ERK2 cascade) PMID:18261938
- Trem2 (triggering receptor expressed on myeloid cells 2): involved in, IMP PMID:28592261; ISS; IBA; IEA; 1 more

Genes annotated directly: involved in, ISO (42):
App, Akap12, Shc1, Gpbar1, Ccl21b, Esr2, Ntsr2, Dcc, Vegfb, Nrxn1, Adra1a, Cysltr2, Adam17, Fgg, Pla2g5, Ednra, Fga, Esr1, Cd4, Atp6v0c, Hmgcr, Nrg1, Nptn, Grk2, Ccr1l1,
Fpr3, Ccr1, Lrp1, Rara, Egf, Il6, Ptger4, Fpr2, Myh9, Phb2, Il1a, Sstr4, Nqo2, C3, Camk2d, Iapp, Epor

Genes annotated directly: involved in, IEA; ISO (36):
Ager, Angpt1, Apoe, Arhgap8, Bmper, Calcr, Ccn2, Fermt2, Fgb, Fgf15, Fgf21, Fgf4, Flt4, Glipr2, Hand2, Hras, Htr2b, Htr2c, Icam1, Igf1, Kdr, Map2k1, Mapk3, Necab2, Nodal,
Notch1, Notch2, Or2at4, P2ry6, Phb1, Ramp3, Serpinf2, Slamf1, Spry2, Tnfrsf11a, Tnfsf11

Genes annotated directly: involved in, ISO; IEA (18):
Acta2, Npy, P2ry1, Htr2a, Epo, Casr, Cflar, Marco, Rapgef1, Itgb3, Gnai2, Il1b, Inhba, Ddr2, Adora2a, Nelfe, Drd2, Npy5r

Genes annotated directly: involved in, ISS; IEA; ISO (20):
Nps Alox15 Ntrk1 Fgf1 Chi3l1 Fshr Mfhas1 Map3k12 C5ar1 Egfr Ptk2b Bmp2 Gpr183 Erbb4 Prxl2c Tgfb1 Gpr55 Mos Pdgfra Mturn

Genes annotated directly: involved in, ISS; ISO (7):
Ccl19, Ccl21a, Fgfr3, Map2k7, Oprm1, Prkca, Tirap

Identifier: GO:0070374
Synonyms: positive regulation of ERK1 and ERK2 signaling pathway; positive regulation of ERK1 and ERK2 signalling pathway; positive regulation of ERK1/2 cascade; up regulation of ERK1 and ERK2 cascade; up-regulation of ERK1 and ERK2 cascade; upregulation of ERK1 and ERK2 cascade
Parent terms: is a positive regulation of MAPK cascade; is a regulation of ERK1 and ERK2 cascade
Regulates: positively regulates ERK1 and ERK2 cascade
